# central nervous system vasculitis

Organism: Danio rerio
Source: Alliance of Genome Resources disease annotations
Evidence codes: IEA electronic annotation

A vasculitis that is characterized by inflammation of blood vessel walls in the brain or spine.

Associated genes (8):
- mhc1uba (major histocompatibility complex class I UBA): implicated via orthology, IEA based on HLA-A (Hsa)
- mhc1uma (major histocompatibility complex class I UMA): implicated via orthology, IEA based on HLA-A (Hsa)
- mhc1zba (major histocompatibility complex class I ZBA): implicated via orthology, IEA based on HLA-A (Hsa)
- mhc1zca (major histocompatibility complex class I ZCA): implicated via orthology, IEA based on HLA-A (Hsa)
- mhc1zda (major histocompatibility complex class I ZDA): implicated via orthology, IEA based on HLA-A (Hsa)
- mhc1zea (major histocompatibility complex class I ZEA): implicated via orthology, IEA based on HLA-A (Hsa)
- mhc1zfa (major histocompatibility complex class I ZFA): implicated via orthology, IEA based on HLA-A (Hsa)
- mhc1zja (major histocompatibility complex class I ZJA): implicated via orthology, IEA based on HLA-A (Hsa)

Further genes annotated to more specific terms (38):
apcs, ccl38.1, ccl38.6, crhb, crp3, crp4, crp5, crp6, crp7, dla, dld, elna, elnb, hbl1, hbl2, hbl4, ifng1, ifng1r, il17a/f1, il17a/f3, il21r.1, il21r.2, il4, jag1a, jag1b,
mbl2, mfge8a, mfge8b, mhc2d8.45b1, mhc2dab, mhc2dbb, mhc2dcb, mhc2dgb, mmp2, mmp9, ptpn22, si:ch211-226m16.2, tlr4ba

Identifier: DOID:525
Synonyms: central nervous system angiitis; cerebral angiitis; cerebral vasculitis; CNS Vasculitis; granulomatous arteritis; postzoster arteritis
Parent terms: is a autoimmune disease of the nervous system; is a cerebrovascular disease; is a vasculitis
Child terms with annotated genes: temporal arteritis (38)
